microRNA set: lipid modification (GO:0030258)
Species: Mus musculus
Database: miEAA, GO Annotations indirect mature

microRNAs (7):
- mmu-miR-10a-5p
- mmu-miR-10b-5p
- mmu-miR-124-3p
- mmu-miR-126a-5p
- mmu-miR-181a-5p
- mmu-miR-26a-5p
- mmu-miR-875-3p
